Gene set: Right heel bone mineral density 4124 raw
Species: Homo sapiens
Database: Enrichr library UK Biobank GWAS v1
Set type: genes mapped to variants associated with a trait
Resource: https://www.ukbiobank.ac.uk/tag/gwas/

Genes (185):
ABR ACTRT2 ADAMTS5 ADGRD1 AFF1 AHNAK AKAP11 ANKFN1 AQP1 ARHGAP24 ARHGAP26 ARIH2 ATP2B1 AXIN2 B4GALNT3 BCAS3 BMP4 BMP5 BNC2 BSN C11orf58 C22orf31 CADM1 CAPZB CBY1
CCDC170 CCDC34 CD109 CDK6 CDYL2 CFAP418 CNOT4 CREB5 CSMD1 CSTPP1 CTNNB1 CYP19A1 CYP3A7 DAB2 DEFB135 DIRC3 DOCK9 EMP1 EN1 EPB41L2 EPRS1 ERC2 ETS2 EYA1 EYA2
EYA4 FAM167A FBLIM1 FERMT1 FGF9 FGFRL1 FMN2 FOXL1 FTO FZD7 GATA4 GHR GNG7 GRB10 H2BC5 HAO1 HLA-A HOXA9 INSC INSIG2 INTU IQGAP1 IRS2 IRX5 JAZF1
JUP KCND3 KREMEN1 L3MBTL2 LDLRAD4 LEKR1 LINC01600 LINC02871 LINC02898 LINC02911 LRP5 MACC1 MARK3 MBL2 MEOX2 MEPE MIMS1 MPP7 MRPL28 MS4A6E MSRA MTREX NCAM1 NDP NGEF
NIBAN2 NPVF NSMCE4A NTN1 OR10C1 OTUD4 P2RX3 PAPPA PDE7B PDE8A PIEZO1 PKDCC PLXDC2 POU5F1B PPP6R3 PRPF40A PTCH1 PTPDC1 RAB11FIP4 RAP1GAP RARB RASGRF2 RBM5 RERE RHOC
RHPN2 RPS6KA5 RREB1 RSPO3 RUNX2 SALL1 SATB2 SBNO2 SCMH1 SEM1 SEPTIN5 SFRP4 SLC71A2 SLC8A1 SLC9A5 SMAD3 SMG6 SOST SOX4 SPATA13 SPP1 SPTBN1 SRP54 ST7L STARD3NL
SUPT3H SURF6 TANC1 TBC1D1 TBX15 TCF7L2 TET2 TLE3 TMEM135 TMEM92 TNFRSF11B TNKS TPCN2 TRIM27 TRIM48 TRPC4AP TRPS1 TSPAN12 TTC28 UBE3B UBE3D VAC14 WLS WNT1 WNT16
WNT5B XKR6 ZBED4 ZBTB40 ZHX3 ZNF165 ZNF184 ZNF322 ZNF438 ZNF800
